Organism: Gallus gallus
Source: Gene Ontology annotations
Aspect: biological process
Evidence codes: IEA electronic annotation; IMP mutant phenotype

Genes annotated directly (3):
- BMPR1B (bone morphogenetic protein receptor type 1B): involved in, IMP PMID:9442116
- BMPR2 (bone morphogenetic protein receptor type 2): involved in, IEA
- CCN3 (cellular communication network factor 3): involved in, IEA

GO term: negative regulation of chondrocyte proliferation
Any process that stops, prevents, or reduces the frequency, rate or extent of the multiplication or reproduction of chondrocytes by cell division, resulting in the expansion of their population. A chondrocyte is a polymorphic cell that forms cartilage.
Identifier: GO:1902731
Synonyms: down regulation of cartilage cell proliferation; down regulation of chondrocyte cell proliferation; down regulation of chondrocyte proliferation; down-regulation of cartilage cell proliferation; down-regulation of chondrocyte cell proliferation; down-regulation of chondrocyte proliferation
Parent terms: is a negative regulation of cell population proliferation
Regulates: negatively regulates chondrocyte proliferation
